microRNA set: GIMAP4
Species: Homo sapiens
Database: miEAA, miRTarBase mature

microRNAs (36):
hsa-miR-548l hsa-miR-548ae-5p hsa-miR-548ar-5p hsa-miR-374b-5p hsa-miR-548au-5p hsa-miR-374a-5p hsa-miR-548b-5p hsa-miR-548k hsa-miR-548av-5p hsa-miR-548ap-5p hsa-miR-548y hsa-miR-548c-5p hsa-miR-548a-5p hsa-miR-548h-5p hsa-miR-548ak hsa-miR-548j-5p hsa-miR-4282 hsa-miR-548w hsa-miR-1-3p hsa-miR-548am-5p hsa-miR-548bb-5p hsa-miR-548aq-5p hsa-miR-548ab hsa-miR-8054 hsa-miR-146a-5p
hsa-miR-369-3p hsa-miR-559 hsa-miR-5692c hsa-miR-548ay-5p hsa-miR-548d-5p hsa-miR-5692b hsa-miR-548as-5p hsa-miR-3163 hsa-miR-548o-5p hsa-miR-548ad-5p hsa-miR-548i
